Organism: Canis lupus familiaris
Source: Gene Ontology annotations
Aspect: biological process
Evidence codes: IEA electronic annotation

Genes annotated directly (3):
- MARCHF5 (membrane associated ring-CH-type finger 5): involved in, IEA
- STAT2 (signal transducer and activator of transcription 2): involved in, IEA
- TMEM135 (transmembrane protein 135): involved in, IEA

Further genes annotated to more specific terms (12):
BNIP3, C3orf33, MCU, MFF, MIEF1, MUL1, PGAM5, PINK1, RALA, RALBP1, SPIRE1, VPS35

GO term: regulation of mitochondrial fission
Any process that modulates the rate, frequency or extent of mitochondrial fission. Mitochondrial fission is the division of a mitochondrion within a cell to form two or more separate mitochondrial compartments.
Identifier: GO:0090140
Synonyms: regulation of mitochondrial division
Parent terms: is a regulation of mitochondrion organization; is a regulation of anatomical structure morphogenesis
Regulates: regulates mitochondrial fission
Child terms with annotated genes: positive regulation of mitochondrial fission (13); negative regulation of mitochondrial fission (1)
